Organism: Homo sapiens
Source: Enrichr library Rummagene signatures
Set type: gene sets mined from supplementary tables of open-access papers
Resource: https://rummagene.com/

Labelled down (49):
- EIF2AK4 (eukaryotic translation initiation factor 2 alpha kinase 4)
- PIP4K2A (phosphatidylinositol-5-phosphate 4-kinase type 2 alpha)
- NPR2 (natriuretic peptide receptor 2)
- DSTYK (dual serine/threonine and tyrosine protein kinase)
- MAP3K4 (mitogen-activated protein kinase kinase kinase 4)
- NTRK1 (neurotrophic receptor tyrosine kinase 1)
- ERBB2 (erb-b2 receptor tyrosine kinase 2)
- MATK (megakaryocyte-associated tyrosine kinase)
- PTPN9 (protein tyrosine phosphatase non-receptor type 9)
- BUB1B (BUB1 mitotic checkpoint serine/threonine kinase B)
- PPP1R36 (protein phosphatase 1 regulatory subunit 36)
- PPP1R14D (protein phosphatase 1 regulatory inhibitor subunit 14D)
- VRK1 (VRK serine/threonine kinase 1)
- ERBB3 (erb-b2 receptor tyrosine kinase 3)
- PRKACA (protein kinase cAMP-activated catalytic subunit alpha)
- ITK (IL2 inducible T cell kinase)
- WEE1 (WEE1 G2 checkpoint kinase)
- FRK (fyn related Src family tyrosine kinase)
- CSNK1G3 (casein kinase 1 gamma 3)
- TRIO (trio Rho guanine nucleotide exchange factor)
- PRKAA1 (protein kinase AMP-activated catalytic subunit alpha 1)
- BPNT1 (3'(2'), 5'-bisphosphate nucleotidase 1)
- CAMK1G (calcium/calmodulin dependent protein kinase IG)
- PTPRD (protein tyrosine phosphatase receptor type D)
- PIK3C2A (phosphatidylinositol-4-phosphate 3-kinase catalytic subunit type 2 alpha)
- LTK (leukocyte receptor tyrosine kinase)
- MYO3B (myosin IIIB)
- SRC (SRC proto-oncogene, non-receptor tyrosine kinase)
- SMG1 (SMG1 nonsense mediated mRNA decay associated PI3K related kinase)
- CHEK1 (checkpoint kinase 1)
- MAP4K5 (mitogen-activated protein kinase kinase kinase kinase 5)
- CILK1 (ciliogenesis associated kinase 1)
- MARK1 (microtubule affinity regulating kinase 1)
- HUNK (hormonally up-regulated Neu-associated kinase)
- SBF2 (SET binding factor 2)
- SRPK3 (SRSF protein kinase 3)
- GRK4 (G protein-coupled receptor kinase 4)
- EPHB6 (EPH receptor B6)
- NRBP1 (nuclear receptor binding protein 1)
- CDKL5 (cyclin dependent kinase like 5)
- PPP1R17 (protein phosphatase 1 regulatory subunit 17)
- RIOK2 (RIO kinase 2)
- MAP2K2 (mitogen-activated protein kinase kinase 2)
- PRKDC (protein kinase, DNA-activated, catalytic subunit)
- PRKACB (protein kinase cAMP-activated catalytic subunit beta)
- ERN2 (endoplasmic reticulum to nucleus signaling 2)
- TRRAP (transformation/transcription domain associated protein)
- FLT3 (fms related receptor tyrosine kinase 3)
- PRKCE (protein kinase C epsilon)

Gene list: PMC8068315-NIHMS1689264-supplement-3.xlsx-2 HighTra Down-Gene
Study: PMC8068315
